Organism: Xenopus laevis
Source: Alliance of Genome Resources disease annotations
Evidence codes: IEA electronic annotation

Associated genes (8):
- ccdc134.S (coiled-coil domain containing 134 S homeolog): implicated via orthology, IEA based on CCDC134 (Hsa)
- phldb1.S (pleckstrin homology-like domain, family B, member 1 S homeolog): implicated via orthology, IEA based on PHLDB1 (Hsa)
- col1a1.L (collagen, type I, alpha 1 L homeolog): implicated via orthology, IEA based on COL1A1 (Hsa)
- col1a1.S (collagen, type I, alpha 1 S homeolog): implicated via orthology, IEA based on COL1A1 (Hsa)
- ccdc134.L (coiled-coil domain containing 134 L homeolog): implicated via orthology, IEA based on CCDC134 (Hsa)
- col1a2.S (collagen type I alpha 2 S homeolog): implicated via orthology, IEA based on COL1A2 (Hsa)
- col1a2.L (collagen type I alpha 2 L homeolog): implicated via orthology, IEA based on COL1A2 (Hsa)
- phldb1.L (pleckstrin homology-like domain, family B, member 1 L homeolog): implicated via orthology, IEA based on PHLDB1 (Hsa)

Further genes annotated to more specific terms (36):
- bmp1.L (bone morphogenetic protein 1 L homeolog)
- fkbp10.L (FKBP prolyl isomerase 10 L homeolog)
- mbtps2.L (membrane bound transcription factor peptidase, site 2 L homeolog)
- crtap.S (cartilage associated protein S homeolog)
- sp7.S (Sp7 transcription factor S homeolog)
- kdelr2.L (KDEL endoplasmic reticulum protein retention receptor 2 L homeolog)
- p4hb.S (prolyl 4-hydroxylase subunit beta S homeolog)
- sec24d.L (SEC24 homolog D, COPII coat complex component L homeolog)
- tent5a.S (terminal nucleotidyltransferase 5A S homeolog)
- ano5.S (anoctamin 5 S homeolog)
- creb3l1.L (cAMP responsive element binding protein 3-like 1 L homeolog)
- tent5a.L (terminal nucleotidyltransferase 5A L homeolog)
- ppib.S (peptidylprolyl isomerase B S homeolog)
- bmp1.S (bone morphogenetic protein 1 S homeolog)
- tmem38b.S (transmembrane protein 38B S homeolog)
- tmem38b.L (transmembrane protein 38B L homeolog)
- ppib.L (peptidylprolyl isomerase B L homeolog)
- wnt1.L (Wnt family member 1 L homeolog)
- serpinf1.L (serpin peptidase inhibitor, clade F (alpha-2 antiplasmin, pigment epithelium derived factor), member 1 L homeolog)
- fkbp10.S (FKBP prolyl isomerase 10 S homeolog)
- ifitm5.L (interferon induced transmembrane protein 5 L homeolog)
- mesd.L (mesoderm development LRP chaperone L homeolog)
- serpinh1.L (serpin peptidase inhibitor, clade H (heat shock protein 47), member 1, (collagen binding protein 1) L homeolog)
- ano5.L (anoctamin 5 L homeolog)
- mesd.S (mesoderm development LRP chaperone S homeolog)
- sparc.S (secreted protein, acidic, cysteine-rich (osteonectin) S homeolog)
- p4hb.L (prolyl 4-hydroxylase subunit beta L homeolog)
- sparc.L (secreted protein, acidic, cysteine-rich (osteonectin) L homeolog)
- sec24d.S (SEC24 homolog D, COPII coat complex component S homeolog)
- creb3l1.S (cAMP responsive element binding protein 3-like 1 S homeolog)
- crtap.L (cartilage associated protein L homeolog)
- serpinh1.S (serpin peptidase inhibitor, clade H (heat shock protein 47), member 1, (collagen binding protein 1) S homeolog)
- sp7.L (Sp7 transcription factor L homeolog)
- p3h1.L (prolyl 3-hydroxylase 1 L homeolog)
- wnt1.S (Wnt family member 1 S homeolog)
- lrp5.L (LDL receptor related protein 5 L homeolog)

Disease: osteogenesis imperfecta
An osteochondrodysplasia that has material basis in a deficiency in type-I collagen which results in brittle bones and defective connective tissue.
Identifier: DOID:12347
Synonyms: brittle bone disease; Fragilitas Ossium; Lobstein's Disease; Lobstein's syndrome; Lobstein Disease; Lobsteins Disease
Parent terms: is a osteochondrodysplasia; is a collagen disease
Child terms with annotated genes: Cole-Carpenter syndrome (4); osteoporosis-pseudoglioma syndrome (1); osteogenesis imperfecta type 1 (2); osteogenesis imperfecta type 8 (1); osteogenesis imperfecta type 7 (2); osteogenesis imperfecta type 17 (2); osteogenesis imperfecta type 3 (4); osteogenesis imperfecta type 4 (4); osteogenesis imperfecta type 2 (4); osteogenesis imperfecta type 13 (2); osteogenesis imperfecta type 14 (2); osteogenesis imperfecta type 5 (1); osteogenesis imperfecta type 16 (2); osteogenesis imperfecta type 10 (2); osteogenesis imperfecta type 15 (2); osteogenesis imperfecta type 12 (2); osteogenesis imperfecta type 9 (2); osteogenesis imperfecta type 6 (1); osteogenesis imperfecta type 11 (2); gnathodiaphyseal dysplasia (2); osteogenesis imperfecta type 19 (1); osteogenesis imperfecta type 18 (2); osteogenesis imperfecta type 20 (2); osteogenesis imperfecta type 21 (1)
